Factor: hth (homothorax)
Organism: Drosophila melanogaster
Source: GTRD 18.06
Method: at least one ChIP-seq meta-cluster of the factor in the promoter, -1000 to +100 bp from the transcription start site

Bound genes (26):
- AcCoAS (Acetyl Coenzyme A synthase)
- ap (apterous)
- bru2 (bruno 2)
- CG17834 (uncharacterized protein)
- Dp (DP transcription factor)
- E(spl)m3-HLH (Enhancer of split m3, helix-loop-helix)
- en (engrailed)
- H15 (H15)
- hth (homothorax)
- lbe (ladybird early)
- lncRNA:CR33987 (long non-coding RNA:CR33987)
- lncRNA:CR43918 (long non-coding RNA:CR43918)
- lncRNA:CR44041 (long non-coding RNA:CR44041)
- lncRNA:CR44292 (long non-coding RNA:CR44292)
- lncRNA:CR45018 (long non-coding RNA:CR45018)
- mid (midline)
- PAN3 (Poly(A) specific ribonuclease subunit PAN3)
- salm (spalt major)
- Scr (Sex combs reduced)
- smal (smoke alarm)
- SoxN (SoxNeuro)
- tio (tiptop)
- tna (tonalli)
- tsh (teashirt)
- tun (tungus)
- wake (wide awake)
